Organism: Homo sapiens
Source: miEAA, miRPathDB GO Cellular component mature

microRNAs (1):
hsa-miR-3191-3p

microRNA set: brush border membrane
